ABC-type xenobiotic transporter activity
Candida albicans SC5314, Gene Ontology annotations

Catalysis of the reaction: ATP + H2O + xenobiotic(in) = ADP + phosphate + xenobiotic(out).

Identifier: GO:0008559
Synonyms: ATP-dependent xenobiotic transmembrane transporter activity; xenobiotic transmembrane transporting ATPase activity
Parent terms: is a xenobiotic transmembrane transporter activity; is a ABC-type transporter activity
Aspect: molecular function
Evidence codes: IBA biological aspect of ancestor

Genes annotated directly (1):
- YOR1 (ATP-binding cassette transporter): enables, IBA
